Organism: Mus musculus
Source: Gene Ontology annotations
Aspect: biological process
Evidence codes: IBA biological aspect of ancestor; IDA direct assay; IEA electronic annotation; IMP mutant phenotype; ISO sequence orthology; ISS sequence or structural similarity

Genes annotated directly (8):
- Kif1b (kinesin family member 1B): acts upstream of or within, IDA PMID:7528108 | involved in, IDA PMID:7528108; ISO
- Kif5b (kinesin family member 5B): acts upstream of or within, IMP PMID:34048705
- Kifbp (kinesin family binding protein): involved in, ISS; IEA; ISO
- Map1b (microtubule-associated protein 1B): acts upstream of or within, IMP (occurs in CNS neuron (sensu Vertebrata); occurs in hippocampus) PMID:16536727
- Mapt (microtubule-associated protein tau): acts upstream of or within, IMP (occurs in CNS neuron (sensu Vertebrata); occurs in hippocampus) PMID:16536727
- Rhot1 (ras homolog family member T1): involved in, ISS; IBA; ISO
- Rhot2 (ras homolog family member T2): involved in, ISS; IBA; IEA; ISO
- Ubb (ubiquitin B): acts upstream of or within, ISO PMID:17571083

Further genes annotated to more specific terms (24):
- Actr10 (ARP10 actin-related protein 10)
- Agbl4 (ATP/GTP binding protein-like 4)
- Agtpbp1 (ATP/GTP binding protein 1)
- Armc10 (armadillo repeat containing 10)
- Armcx1 (armadillo repeat containing, X-linked 1)
- Armcx2 (armadillo repeat containing, X-linked 2)
- Armcx3 (armadillo repeat containing, X-linked 3)
- Armcx6 (armadillo repeat containing, X-linked 6)
- Hdac6 (histone deacetylase 6)
- Hif1a (hypoxia inducible factor 1, alpha subunit)
- Hsbp1 (heat shock factor binding protein 1)
- Kif5a (kinesin family member 5A)
- Kif5c (kinesin family member 5C)
- Kifc2 (kinesin family member C2)
- Map6 (microtubule-associated protein 6)
- Mgarp (mitochondria localized glutamic acid rich protein)
- Nefh (neurofilament, heavy polypeptide)
- Nefl (neurofilament, light polypeptide)
- Spast (spastin)
- Sybu (syntabulin (syntaxin-interacting))
- Trak1 (trafficking protein, kinesin binding 1)
- Trak2 (trafficking protein, kinesin binding 2)
- Uchl1 (ubiquitin carboxy-terminal hydrolase L1)
- Wasf1 (WASP family, member 1)

GO term: mitochondrion transport along microtubule
The directed movement of a mitochondrion along a microtubule, mediated by motor proteins.
Identifier: GO:0047497
Synonyms: mitochondrial migration along microtubule; mitochondrial transport along microtubule
Parent terms: is a establishment of mitochondrion localization, microtubule-mediated; is a organelle transport along microtubule
Child terms with annotated genes: axonal transport of mitochondrion (23); dendritic transport of mitochondrion (2)
